Transcription factor: SNAPC5 (small nuclear RNA activating complex polypeptide 5)
Species: Homo sapiens
Database: ChEA3 tissue library, other lower GI
Content: genes co-expressed with the factor in samples of this tissue

Co-expressed genes (299):
MRPL46, MED4, HSPA14, SMIM26, PIGBOS1, VMA12, APIP, MCTS1, PAIP2, SRA1, SNAPC1, RPS4XP16, RBM4B, TEN1, UBXN8, ITGAE, MRPS31, ACYP2, RP11-104G3.2, LSM1, SYNJ2BP-COX16, NSUN6, RP11-111F5.5, MISFA, NUP37,
L3HYPDH, NUDT7, MRPS9, ARMH4, MRPL36, SLC25A52, CALCB, UCHL3, CD27, PPIEL, PSMA2, TPRG1, SERGEF, ZDHHC4, CDC123, SRP54-AS1, MED6, CHTOP, TSTD3P, MIPEPP3, MED27, RP5-1173I20.1, FADD, CRADD, NOL12,
MRPS18C, NDUFV2P1, SKIC8, GLUD1P3, IMP3, CENPN, CCDC192, RP11-643G16.4, SCAND3, KCTD14, AK1, RAMAC, MED8, RP11-848P1.9, CKS1B, ANKRD18DP, LINC00674, TSLP, SEPTIN14P19, RP11-348H3.4, GCSHP5, INHCAP, GET1, RP11-27I1.4, SMIM8,
CHMP4A, RAI2, RP11-553K23.2, LINC03124, ANKRD20A17P, OR2C3, UBE2Q2P16, ZC3H12B, TEX21P, FAM161B, RP11-204M4.2, ATG101, DUSP19, SUGT1, RP1-283E3.4, RP11-15H20.8, FAM91A3P, CPHL1P, RNASE2, MDP1, TUBA1C, ATE1OSP, CR848007.2, LMO7DN, AC007875.2,
AC023908.1, LRRC37A6P, EIF2B2, FAM204A, RCL1, EMG1, GXYLT1P4, RP5-901A4.4, CTD-2649C14.1, RP11-241F15.7, C10orf143, CTC-459F4.6, TIRAP, RP11-206L10.8, GLUD1P2, PXT1, RPL23AP53, MRPS31P4, RP11-335G20.7, RP11-108M9.5, CTD-2313N18.7, EXO5, ZFP92, PRPF18, AC007272.3,
ZNF718, AC098826.5, ACBD6, BMS1P4, OR7E12P, ROCK1P1, ACSM5, FAM184B, DIRC3, POLR1E, RP11-369J21.13, OGFOD2, RP11-702H23.2, SCAMP1, ANKRD62P1, RP1-274L7.4, TEX12, MIPEP, IGHE, AC009120.3, PPP1R2, ANKRD18CP, CCL27, RFPL1, RP11-131M6.1,
OOSP1, DUXAP9, SUGT1P1, CEP164P1, KRT17P4, RP11-1305N21.3, ULK4P2, FAM90A2P, ALKBH6, AC144568.4, NINJ2, TIMM9, RAB28P5, OR2A20P, IDI2, SMURF2P1, PLGLB2, BP-2189O9.2, FTCDNL1, GS1-124K5.8, SPDYE18, ZP3RP, ADSL, NTAQ1, C15orf61,
LRIF1, NUPR2, OR2U1P, BPIFB9P, RP11-303G3.6, RP11-262H14.11, PFN1P8, ALDH3B1, FAM86FP, ST13P15, RP4-803A2.2, TYW3, RP11-128B16.5, SLC25A51, ZNF705EP, BANP, CENPBD1P, RNF2P1, RP11-368M16.7, TZMP1, OFCC1, AC004381.8, UBE2L4, CASP1P2, CCDC179,
RP11-345F18.1, AC016582.2, LMAN1L, MYLK4, NME2P1, HCG27, RP11-529I21.2, RP11-1396O13.1, PARP4P3, RP11-495P10.10, FGF14, SERPINA15P, GPR61, TPTE2, GCSHP3, FAM86C1P, Z97634.3, AF213884.1, GOLGA8M, VXN, CTD-2285G11.1, RPL23AP64, TBC1D26, RPL7P60, SNX18P26,
NKX6-2, C14orf93, PGAM2, RP11-848G14.2, INTS12, AC010547.9, DEFB109D, TCAF2P1, CTD-2547E10.6, FAM86KP, RP11-574E24.3, OR5BT1P, LY6L, RPL23AP18, RP11-382B18.5, AC243587.1, HMGN2P5, HEATR4, SUGT1P3, OR4N2, ATXN3L, RP5-937E21.8, UOX, IMPA1P1, FAM25BP,
NBPF5P, RPL23AP11, RP5-875O13.6, LRRC77P, TRGV5, RP11-89K11.1, AC007283.4, ZCCHC18, OR4B2P, OR8B1P, BP-2171C21.2, ZNF883, MRPS31P5, ACSM4, RP3-370M22.8, TRGV1, PAGE5, SMIM31, AGAP13P, RP11-84A14.6, HMGN2P20, RHOF, DEFB109B, PDE4DIPP4, IGHVII-44-2,
HSFY2, TRGV3, RP11-343C2.9, OR5BK1P, RP11-403I13.4, RP3-511B24.5, FAM74A3, PPP1R2P1, TRGV8, RP11-215A19.2, RNY4P13, FAM238A, RP11-212P7.1, AKR1C8, RBMY2TP, AC096579.13, PGBD4P3, CCDC196, TMSB4XP6, RP11-12A20.11, GPR65, RP11-834C11.7, GS1-600G8.4, GLUD1P6
